microRNA set: GGGUUGG
Species: Mus musculus
Database: miEAA, miRBase Seed family mature

microRNAs (1):
mmu-miR-7066-5p
